# Axenfeld-Rieger syndrome

Organism: Danio rerio
Source: Alliance of Genome Resources disease annotations
Evidence codes: IC inferred by curator; IEA electronic annotation; TAS traceable author statement

An eye disease characterized by anterior segment ocular dysgenesis in addition to systemic abnormalities such as dental, cardiac, craniofacial, and abdominal wall defects.

Associated genes (3):
- foxc1a (forkhead box C1a): implicated, TAS (nju18) PMID:32631953 | implicated via orthology, IEA based on FOXC1 (Hsa)
- foxc1b (forkhead box C1b): implicated via orthology, IEA based on FOXC1 (Hsa)
- pitx2 (paired-like homeodomain 2): implicated, TAS PMID:22125274; TAS (sny7) PMID:27297886; IC (mw709) PMID:29506241; 1 more | implicated via orthology, IEA based on PITX2 (Hsa)

Further genes annotated to more specific terms (2):
- bmp4 (bone morphogenetic protein 4)
- hmgn2 (high mobility group nucleosomal binding domain 2)

Identifier: DOID:14686
Synonyms: Axenfeld anomaly; Axenfeld-Rieger anomaly; Axenfeld-Rieger anomaly with or without cardiac defects and/or sensorineural hearing loss; Axenfeld syndrome; iridogoniodysgenesis with somatic anomalies; RGS - Rieger syndrome
Parent terms: is a autosomal dominant disease; is a syndrome; is a Eye Abnormalities
Child terms with annotated genes: Axenfeld-Rieger syndrome type 1 (2); Axenfeld-Rieger syndrome type 3 (3)
